Organism: Drosophila melanogaster
Source: FlyEnrichr library GO Biological Process GeneRIF Predicted zscore
Set type: genes predicted for the term from their co-expression with genes already linked to it

Genes (90):
- AGO2 (Argonaute 2)
- Akap200 (A kinase anchor protein 200)
- Akt (Akt kinase)
- aop (anterior open)
- Arf1 (ADP ribosylation factor 1)
- Arp3 (Actin-related protein 3)
- babo (baboon)
- blanks (blanks)
- Cdc42 (Cell division cycle 42)
- CG3251 (uncharacterized protein)
- chic (chickadee)
- cindr (CIN85 and CD2AP related)
- cnk (connector enhancer of ksr)
- cpa (capping protein alpha)
- cpb (capping protein beta)
- Cul4 (Cullin 4)
- CycY (Cyclin Y)
- Dark (Death-associated APAF1-related killer)
- dos (daughter of sevenless)
- Dp1 (Dodeca-satellite-binding protein 1)
- drk (downstream of receptor kinase)
- E2f1 (E2F transcription factor 1)
- Eb1 (Eb1)
- egr (eiger)
- emb (embargoed)
- ena (enabled)
- fs(1)Yb (female sterile (1) Yb)
- Ge-1 (Ge-1)
- hep (hemipterous)
- Hipk (Homeodomain interacting protein kinase)
- ImpL2 (Ecdysone-inducible gene L2)
- Iswi (Imitation SWI)
- Jra (Jun-related antigen)
- kibra (kibra)
- Klp61F (Kinesin-like protein at 61F)
- koi (klaroid)
- kuz (kuzbanian)
- loco (locomotion defects)
- Manf (Mesencephalic astrocyte-derived neurotrophic factor)
- Map205 (Microtubule-associated protein 205)
- MAPk-Ak2 (MAP kinase activated protein-kinase-2)
- mbf1 (multiprotein bridging factor 1)
- Mo25 (Mo25)
- Moe (Moesin)
- mop (myopic)
- mst (misato)
- ncd (non-claret disjunctional)
- Nsun2 (NOP2-Sun domain family, member 2)
- Pabp2 (Pabp2)
- Pak3 (Pak3)
- Pat1 (Protein interacting with APP tail-1)
- pds5 (precocious dissociation of sisters 5)
- Pi3K92E (Phosphatidylinositol 3-kinase 92E)
- Pngl (PNGase-like)
- pnt (pointed)
- Pp1-87B (Protein phosphatase 1 at 87B)
- PPO3 (Prophenoloxidase 3)
- Rab11 (Rab11)
- Rab35 (Rab35)
- Rac1 (Rac1)
- Rala (Ras-like protein A)
- Rap1 (Rap1 GTPase)
- raw (raw)
- RhoGAP18B (Rho GTPase activating protein at 18B)
- Rip11 (Rab11 interacting protein)
- RNaseZ (Ribonuclease Z)
- S6k (Ribosomal protein S6 kinase)
- sau (sauron)
- scaf (scarface)
- scf (supercoiling factor)
- scra (scraps)
- Sec6 (Secretory 6)
- SMC1 (Structural maintenance of chromosomes 1)
- Spc105R (Spc105-related)
- spi (spitz)
- sqd (squid)
- sqh (spaghetti squash)
- Stam (Signal transducing adaptor molecule)
- step (steppke)
- Strica (Ser/Thr-rich caspase)
- sw (short wing)
- Swip-1 (Swiprosin-1)
- Tbce (Tubulin-binding cofactor E)
- Tis11 (Tis11 zinc finger protein)
- tsh (teashirt)
- ush (u-shaped)
- Vang (Van Gogh)
- yata (yata)
- yki (yorkie)
- zfh1 (Zn finger homeodomain 1)

Set: cortical actin cytoskeleton organization (GO:0030866)
